Organism: Homo sapiens
Source: Harmonizome
Disease-gene interactions from manually curated literature

Congenital disorder of glycosylation type 2E: COG7
KLIPPEL-FEIL SYNDROME 3, AUTOSOMAL DOMINANT: GDF3
Progressive supranuclear palsy atypical: MAPT
SCOLIOSIS, ISOLATED, SUSCEPTIBILITY TO, 1: IS1
Glaucoma 1, Open Angle, K: GLC1K
Deafness, Autosomal Recessive 13: DFNB13
Progressive hearing loss stapes fixation: POU3F4
3-methylcrotonyl CoA carboxylase 1 deficiency: MCCC1
Osteopathia striata cranial sclerosis: AMER1
  Osteopathia striata with cranial sclerosis (OS-CS) is a bone dysplasia characterized by longitudinal striations of the metaphyses of the long bones, sclerosis of the craniofacial bones, macrocephaly, cleft palate and hearing loss. (Orphanet Rare Disease Ontology, Orphanet_2780)
Microphthalmia, Isolated 3: RAX
Glycine N-Methyltransferase Deficiency: GNMT
Epilepsy, Female-Restricted, with Mental Retardation: PCDH19
Follicle-stimulating hormone deficiency, isolated: FSHB
Sphincter of Oddi Dysfunction: OPRM1, OPRK1
  A gallbladder disease characterized by altered tonus of the sphincter of Oddi, disturbance in the coordination of contraction of the biliary ducts, and/or reduction in the speed of emptying of the biliary tree. (Human Disease Ontology, DOID_4140)
DEAFNESS, AUTOSOMAL RECESSIVE 25: GRXCR1
Hemiplegic migraine, familial type 2: ATP1A2
Factor XIII Deficiency: F13B, F13A1
  OMIM mapping confirmed by DO. [SN]. (Human Disease Ontology, DOID_2211)
Woolly hair, congenital: LIPH
Mucopolysaccharidosis III: HGSNAT, GNS, SGSH, NAGLU
  A mucopolysaccharidosis characterized by a deficiency of the lysosomal enzyme resulting in incomplete breakdown of the heparan sulfate sugar chain. (Human Disease Ontology, DOID_12801)
Vocal Cord Paralysis: ABCB1
  A loss of the ability to move the vocal folds. (Human Phenotype Ontology, HP_0001605)
Sick Sinus Syndrome 1, Autosomal Recessive: SCN5A
Cone-Rod Dystrophy 12: PROM1
Neutropenia, Severe Congenital, Autosomal Recessive 3: HAX1, VPS45
EPSTEIN-BARR VIRUS INSERTION SITE 1;EBVS1 EPSTEIN-BARR VIRUS INTEGRATION SITE: EBVS1
SPLIT-HAND/FOOT MALFORMATION 2: SHFM2
Split-Hand/Foot Malformation With Long Bone Deficiency 2: SHFLD2
Neoplasms, Second Primary: RAD9A, RARA, DAPK1, PML, GSTM1, CSF3
Niemann-Pick Disease, Type A: SMPD1
  OMIM mapping confirmed by DO. [SN]. (Human Disease Ontology, DOID_14504)
Prostate Cancer, Hereditary, X-Linked 2: HPCX2
Ehlers-Danlos syndrome caused by tenascin-X deficiency: TNXB

Collection: CTD Gene-Disease Associations
